Organism: Homo sapiens
Source: DISEASES (Jensen lab), experiments channel; confidence from 1 to 5

Genes annotated directly (4):
- HLA-DRB1 (major histocompatibility complex, class II, DR beta 1): confidence 2, TIGA
- CTLA4 (cytotoxic T-lymphocyte associated protein 4): confidence 0, TIGA
- HLA-DQA1 (major histocompatibility complex, class II, DQ alpha 1): confidence 2, TIGA
- CD28 (CD28 molecule): confidence 0, TIGA

Genes annotated directly: confidence 1, TIGA (19):
- ABTB3 (ankyrin repeat and BTB domain containing 3)
- ADH1A (alcohol dehydrogenase 1A (class I), alpha polypeptide)
- ADH1B (alcohol dehydrogenase 1B (class I), beta polypeptide)
- ADH1C (alcohol dehydrogenase 1C (class I), gamma polypeptide)
- ADH6 (alcohol dehydrogenase 6 (class V))
- ADH7 (alcohol dehydrogenase 7 (class IV), mu or sigma polypeptide)
- CAPN13 (calpain 13)
- DDR1 (discoidin domain receptor tyrosine kinase 1)
- GALNT14 (polypeptide N-acetylgalactosaminyltransferase 14)
- GTF2H4 (general transcription factor IIH subunit 4)
- HLA-DQA2 (major histocompatibility complex, class II, DQ alpha 2)
- HLA-DQB2 (major histocompatibility complex, class II, DQ beta 2)
- HLA-DRB5 (major histocompatibility complex, class II, DR beta 5)
- MUC21 (mucin 21, cell surface associated)
- MUC22 (mucin 22)
- MUCL3 (mucin like 3)
- PWP1 (PWP1 homolog, endonuclein)
- SFTA2 (surfactant associated 2)
- VARS2 (valyl-tRNA synthetase 2, mitochondrial)

Term: oropharynx cancer
A pharynx cancer that is located in the oropharynx.
Identifier: DOID:8557
Synonyms: cancer of oropharnyx; cancer of the oropharynx; malignant neoplasm of oropharynx; malignant oropharyngeal tumor; malignant tumor of oropharynx; malignant tumour of mesopharynx
Parent terms: is a pharynx cancer; is a Oropharyngeal Neoplasms
